Organism: Gallus gallus
Source: Gene Ontology annotations
Aspect: biological process
Evidence codes: IEA electronic annotation

Genes annotated directly (3):
- NRP1 (neuropilin 1): involved in, IEA
- ABL1 (ABL proto-oncogene 1, non-receptor tyrosine kinase): involved in, IEA
- CDC42 (cell division cycle 42): involved in, IEA

GO term: neuropilin signaling pathway
The series of molecular signals initiated by an extracellular ligand binding to a neuropilin protein on the surface of a target cell, and ending with the regulation of a downstream cellular process, e.g. transcription.
Identifier: GO:0038189
Synonyms: Npn signaling
Parent terms: is a cell surface receptor signaling pathway
Child terms with annotated genes: VEGF-activated neuropilin signaling pathway (1)
